CC-401
Homo sapiens, DGIdb

Targets (4):
- MAPK10 (mitogen-activated protein kinase 10): inhibitor; ChEMBL
- MAPK8 (mitogen-activated protein kinase 8): inhibitor; ChEMBL, TTD
- MAPK9 (mitogen-activated protein kinase 9): inhibitor; ChEMBL
- MELK (maternal embryonic leucine zipper kinase): inhibitor; GuideToPharmacology
